alpha-thalassemia myelodysplasia syndrome
Drosophila melanogaster, Alliance of Genome Resources disease annotations

A syndrome characterized by acquired alpha-thalassemia in association with a multilineage myelodysplasia that has material basis in somatic mutation in the ATRX gene on chromosome Xq21.1.

Identifier: DOID:0112125
Synonyms: acquired HbH disease; acquired hemoglobin H disease; alpha-thalassemia-myelodysplastic syndrome; ATMDS
Parent terms: is a X-linked monogenic disease; is a myelodysplastic syndrome; is a alpha thalassemia
Evidence codes: IEA electronic annotation

Associated genes (1):
- XNP (XNP): implicated via orthology, IEA based on ATRX (Hsa)
